deafness with labyrinthine aplasia, microtia, and microdontia
Homo sapiens, GenCC gene-disease validity submissions

Identifier: MONDO:0012541

Genes (1):
- FGF3 (fibroblast growth factor 3): definitive (autosomal recessive, ClinGen) PMID:8223243 PMID:17236138; strong (autosomal recessive, Labcorp Genetics (formerly Invitae)) PMID:8223243 PMID:14623822; supportive (autosomal recessive, Orphanet) PMID:22993869; definitive (autosomal recessive, G2P) PMID:17236138 PMID:18435799; 1 more
